intracellularly ligand-gated monoatomic ion channel activity
Sus scrofa, Gene Ontology annotations

Enables the transmembrane transfer of an ion by a channel that opens when a specific intracellular ligand has been bound by the channel complex or one of its constituent parts.

Identifier: GO:0005217
Synonyms: intracellular ligand-gated monoatomic ion channel activity
Parent terms: is a ligand-gated monoatomic ion channel activity
Child terms with annotated genes: intracellularly cyclic nucleotide-activated monoatomic cation channel activity (10); intracellularly gated calcium channel activity (14); intracellularly phosphatidylinositol-3,5-bisphosphate-gated monatomic cation channel activity (2); intracellularly ATP-gated ion channel activity (6)
Aspect: molecular function
Evidence codes: IEA electronic annotation

Genes annotated directly (1):
- BEST2 (bestrophin 2): enables, IEA

Further genes annotated to more specific terms (30):
- AQP1 (aquaporin 1)
- BNIP1 (BCL2 interacting protein 1)
- CFTR (CF transmembrane conductance regulator)
- CNGA1 (cyclic nucleotide gated channel subunit alpha 1)
- CNGA2 (cyclic nucleotide gated channel subunit alpha 2)
- CNGA3 (cyclic nucleotide gated channel subunit alpha 3)
- CNGA4 (cyclic nucleotide gated channel subunit alpha 4)
- CNGB1 (cyclic nucleotide gated channel subunit beta 1)
- CNGB3 (cyclic nucleotide gated channel subunit beta 3)
- HCN1 (hyperpolarization activated cyclic nucleotide gated potassium channel 1)
- HCN2 (hyperpolarization activated cyclic nucleotide gated potassium and sodium channel 2)
- HCN4 (hyperpolarization activated cyclic nucleotide gated potassium channel 4)
- ITPR1 (inositol 1,4,5-trisphosphate receptor type 1)
- ITPR2 (inositol 1,4,5-trisphosphate receptor type 2)
- ITPR3 (inositol 1,4,5-trisphosphate receptor type 3)
- LOC100152536 (ATP binding cassette subfamily C member 4 (PEL blood group))
- LOC100518860
- LOC102167784
- LOC106505329
- LOC110255845
- MCOLN1 (mucolipin TRP cation channel 1)
- MCOLN2 (mucolipin TRP cation channel 2)
- MCOLN3 (mucolipin TRP cation channel 3)
- RYR1 (ryanodine receptor 1)
- RYR2 (ryanodine receptor 2)
- RYR3 (ryanodine receptor 3)
- TPCN1 (two pore segment channel 1)
- TPCN2 (two pore segment channel 2)
- TRPA1 (transient receptor potential cation channel subfamily A member 1)
- TRPM2 (transient receptor potential cation channel subfamily M member 2)
